Organism: Homo sapiens
Source: miEAA, NPInter mature

microRNAs (23):
- hsa-miR-1298-5p
- hsa-miR-143-3p
- hsa-miR-186-3p
- hsa-miR-190b-5p
- hsa-miR-33a-3p
- hsa-miR-33b-3p
- hsa-miR-346
- hsa-miR-423-5p
- hsa-miR-4458
- hsa-miR-4500
- hsa-miR-452-3p
- hsa-miR-4676-3p
- hsa-miR-4770
- hsa-miR-490-3p
- hsa-miR-501-3p
- hsa-miR-502-5p
- hsa-miR-506-3p
- hsa-miR-5195-3p
- hsa-miR-532-3p
- hsa-miR-582-3p
- hsa-miR-6088
- hsa-miR-6835-3p
- hsa-miR-892c-3p

microRNA set: NONHSAG048074
